# tapbp

Organism: Homo sapiens
Source: Harmonizome dataset GeneRIF Biological Term Annotations
Set type: biological term
Association: gene-biological term associations from literature-supported statements describing functions of genes
Measurement: association by literature curation

TAP binding protein (tapasin). This gene encodes a transmembrane glycoprotein which mediates interaction between newly assembled major histocompatibility complex (MHC) class I molecules and the transporter associated with antigen processing (TAP), which is required for the transport of antigenic peptides across the endoplasmic reticulum membrane. This interaction is essential for optimal peptide loading on the MHC class I molecule. Up to four complexes of MHC class I and this protein may be bound to a single TAP molecule. This protein contains a C-terminal double-lysine motif (KKKAE) known to maintain membrane proteins in the endoplasmic reticulum. This gene lies within the major histocompatibility complex on chromosome 6. Alternative splicing results in three transcript variants encoding different isoforms. [provided by RefSeq, Jul 2008] (NCBI Entrez Gene Database, 6892)

Genes (2):
TAPBP, TCF3
